GO term: fructose transmembrane transporter activity
Species: Xenopus laevis
Database: Gene Ontology annotations
Description: Enables the transfer of fructose from one side of a membrane to the other. Fructose exists in a open chain form or as a ring compound. D-fructose is the sweetest of the sugars and is found free in a large number of fruits and honey.
Identifier: GO:0005353
Synonyms: fructose permease activity; fructose porter activity
Parent terms: is a hexose transmembrane transporter activity
Aspect: molecular function
Evidence codes: IEA electronic annotation

Genes annotated directly (1):
- slc2a7.L (solute carrier family 2 member 7 L homeolog): enables, IEA
